Disease: Immunodeficiency 77
Species: Homo sapiens
Database: Rat Genome Database disease ontology annotations
Description: An immunologic disorder characterized by recurrent and persistent polymicrobial infections with multiple unusual organisms. Caused by heterozygous mutation in the MPEG1 gene on chromosome 11q12. (OMIM)
Identifier: DOID:9001958
Synonyms: IMD77; MPEG1-RELATED CONDITION
Parent terms: is a primary immunodeficiency disease
Evidence codes: IAGP association of genotype and phenotype

Genes annotated directly (1):
- MPEG1 (macrophage expressed 1): IAGP from ClinVar; IAGP from OMIM; IAGP from ClinVar PMID:25741868
